Organism: Homo sapiens
Source: Harmonizome dataset GO Biological Process Annotations 2023
Set type: biological process
Association: gene-biological process associations from curated gene annotations
Measurement: association by literature curation

Genes (54):
SPHK2 BRCA1 LARP1 SCNN1A LRP6 GLRA1 SCNN1B CTNNA1 OSBPL7 AKR1C3 SFRP1 CFTR ADCY5 GNB1 CES1 MYL1 GOLPH3 PTGFR GRAMD1A ADCY6 GLRA2 AKR1C2 DEFB104A PTGER4 ADCY8
ADAM15 PTCH1 GRAMD1C JUP SCNN1D PTGER2 GNG2 ADCY2 SMO SCNN1G TNFSF4 SLC5A5 GRAMD1B BLM ADCY1 CTNNB1 CDH1 MAP4K1 CYP7A1 DYNAP KLF9 AHR SPIDR GPLD1 ADCY3
RAD51 GNAI1 CREB1 ADCY7

Set: cellular response to alcohol
Any process that results in a change in state or activity of a cell (in terms of movement, secretion, enzyme production, gene expression, etc.) as a result of an alcohol stimulus. (Gene Ontology, GO_0097306)
Link: http://amigo.geneontology.org/amigo/term/GO_0097306
